pbef
Homo sapiens, Harmonizome dataset GeneRIF Biological Term Annotations

Set type: biological term
Association: gene-biological term associations from literature-supported statements describing functions of genes
Measurement: association by literature curation

Genes (9):
- OSM (oncostatin M)
- KDR (kinase insert domain receptor)
- TNFSF13B (TNF superfamily member 13b)
- NCF4 (neutrophil cytosolic factor 4)
- VEGFA (vascular endothelial growth factor A)
- NAMPT (nicotinamide phosphoribosyltransferase)
- JUN (Jun proto-oncogene, AP-1 transcription factor subunit)
- IL6 (interleukin 6)
- NCF1 (neutrophil cytosolic factor 1)
